Hypogonadotropic hypogonadism without anosmia X-linked
Homo sapiens, Enrichr library Rare Diseases AutoRIF Gene Lists

Set type: genes associated with a disease
Resource: https://amp.pharm.mssm.edu/geneshot/

Genes (35):
ANK1, ANOS1, ARC, BCL2, CHD7, FAM9A, FGF2, FGF8, FGFR1, GAA, GAN, GLA, GNRHR, HS6ST1, IHH, KISS1, KISS1R, MUSK, NLGN4X, NR0B1, NUCLEOLIN, PASK, PAX2, PNPLA4, POMC,
PROK2, PROKR2, PTER, SEMA3A, STS, TACR3, TTPA, VCX, VCX3A, XG
